Organism: Sus scrofa
Source: Gene Ontology annotations
Aspect: molecular function
Evidence codes: IBA biological aspect of ancestor

Genes annotated directly: enables, IBA (6):
LOC100621260, PCTPA, PITPNA, PITPNB, PITPNM1, PITPNM2

Further genes annotated to more specific terms (13):
- ABCA7 (ATP binding cassette subfamily A member 7)
- LOC100156421 (phospholipid-transporting ATPase FetA)
- ATP10A (ATPase phospholipid transporting 10A (putative))
- ABCG1 (ATP binding cassette subfamily G member 1)
- ABCA1 (ATP binding cassette subfamily A member 1)
- ATP8B4 (ATPase phospholipid transporting 8B4 (putative))
- ABCA3 (ATP binding cassette subfamily A member 3)
- A0A287AE00
- ATP8B2 (ATPase phospholipid transporting 8B2)
- ATP8B1 (ATPase phospholipid transporting 8B1)
- ABCB1 (ATP-binding cassette, sub-family B (MDR/TAP), member 1)
- I3LV60
- ATP10B (ATPase phospholipid transporting 10B (putative))

GO term: phosphatidylcholine intramembrane carrier activity
Enables the transport of phosphatidylcholine from a region of a membrane to a different region on the same membrane.
Identifier: GO:0008525
Parent terms: is a intramembrane lipid carrier activity
Child terms with annotated genes: phosphatidylcholine floppase activity (7); phosphatidylcholine flippase activity (7)
